# PVDL

Organism: Caenorhabditis elegans
Source: Alliance of Genome Resources curated wild-type expression

Neuron, lateral process adjacent to excretory canal

Genes expressed here (108):
- inpp-5K (Inositol polyphosphate 5-phosphatase): (Nematoda Life Stage, in situ reporter) PMID:30087126
- mec-7 (Tubulin beta-1 chain): (Nematoda Life Stage, immunohistochemistry) PMID:8187641; (Nematoda Life Stage, immunohistochemistry) PMID:7983175
- sax-7 (Fibronectin type-III domain-containing protein;Neuroglian): (Nematoda Life Stage, in situ reporter) PMID:30555000
- catp-8 (putative manganese-transporting ATPase catp-8): (Nematoda Life Stage, expression assay) PMID:32905774; (Nematoda Life Stage, expression assay) PMID:34197450; 1 more
- inx-12 (Innexin-12): (Nematoda Life Stage, in situ reporter) PMID:19621339
- fmi-1 (Cadherin EGF LAG seven-pass G-type receptor fmi-1): (Nematoda Life Stage, in situ reporter) PMID:20876647
- ddx-17 (RNA helicase): (Nematoda Life Stage, in situ reporter) PMID:25673135
- goa-1 (Guanine nucleotide-binding protein G(o) subunit alpha): (Nematoda Life Stage, in situ reporter) PMID:7886454
- dsc-1 (Homeobox protein dsc-1): (Nematoda Life Stage, in situ reporter) PMID:16236771
- max-2 (Serine/threonine-protein kinase max-2;non-specific serine/threonine protein kinase): (Nematoda Life Stage, in situ reporter) PMID:17050621
- ceh-21 (Homeobox protein ceh-21): (L4 larva Ce, in situ reporter) PMID:32814896
- ceh-39 (Homeobox protein ceh-39): (L4 larva Ce, in situ reporter) PMID:32814896
- larp-5 (HTH La-type RNA-binding domain-containing protein): (Nematoda Life Stage, in situ reporter) PMID:25673135
- pkc-1 (Protein kinase C;Protein kinase C-like 1B): (Nematoda Life Stage, immunohistochemistry) PMID:8132661
- ceh-74 (Homeobox domain-containing protein): (L4 larva Ce, in situ reporter) PMID:32814896
- casy-1 (Calsyntenin C-terminal domain-containing protein;Secreted calsyntenin-1): (Nematoda Life Stage, in situ reporter) PMID:20537990
- npr-12 (G-protein coupled receptors family 1 profile domain-containing protein): (Nematoda Life Stage, in situ reporter) PMID:29301098
- rsp-6 (putative splicing factor, arginine/serine-rich 6): (Nematoda Life Stage, in situ reporter) PMID:25673135
- egl-43 (Zinc finger protein egl-43): (Nematoda Life Stage, immunohistochemistry) PMID:10049362
- frm-8 (FERM and PDZ domain-containing protein 4): (Nematoda Life Stage, in situ reporter) PMID:20537990
- rab-10 (Ras-related protein Rab-10): (Nematoda Life Stage, in situ reporter) PMID:26394140
- flp-4 (FMRF-Like Peptide): (Nematoda Life Stage, in situ reporter) PMID:30291162; (Nematoda Life Stage, in situ reporter) PMID:15236235
- exl-1 (Chloride intracellular channel exl-1): (Nematoda Life Stage, in situ reporter) PMID:16737711
- hsp-4 (Endoplasmic reticulum chaperone BiP homolog;Heat shock 70 kDa protein D): (Nematoda Life Stage, in situ reporter) PMID:26052671
- lgc-12 (Ligand-Gated ion Channel): (Nematoda Life Stage, in situ reporter) PMID:24518198
- ceh-100 (Homeobox domain-containing protein): (L4 larva Ce, expression assay) PMID:32814896
- ocr-2 (Ion transport domain-containing protein): (Nematoda Life Stage, in situ reporter) PMID:33378642
- mbl-1 (Muscleblind-like protein): (Nematoda Life Stage, in situ reporter) PMID:25673135
- oig-8 (Ig-like domain-containing protein): (Nematoda Life Stage, in situ reporter) PMID:28578929
- egl-3 (Neuroendocrine convertase 2): (Nematoda Life Stage, in situ reporter) PMID:20537990
- trpa-1 (Ion transport domain-containing protein;Transient receptor potential cation channel subfamily A member 1 homolog): (Nematoda Life Stage, in situ reporter) PMID:17450139
- unc-62 (Homeobox protein unc-62): (Nematoda Life Stage, in situ reporter) PMID:26547238; (L4 larva Ce, in situ reporter) PMID:32814896
- noca-2 (EF-hand domain-containing protein): (Nematoda Life Stage, expression assay) PMID:36395330
- ceh-20 (Homeobox protein ceh-20): (L4 larva Ce, expression assay) PMID:32814896
- unc-32 (V-type proton ATPase 116 kDa subunit a 1): (Nematoda Life Stage, in situ reporter) PMID:11110798
- ceh-41 (Homeobox domain-containing protein): (L4 larva Ce, in situ reporter) PMID:32814896
- nlp-11 (Neuropeptide-like peptide 11): (Nematoda Life Stage, in situ reporter) PMID:11717458
- sax-3 (Protein sax-3): (Nematoda Life Stage, in situ reporter) PMID:30555000
- dip-2 (AMP-dependent synthetase/ligase domain-containing protein;DMAP1-binding domain-containing protein): (larva Ce, in situ reporter) PMID:30396999; (adult Ce, expression assay) PMID:30396999; 2 more
- dop-1 (Dopamine receptor 1): (Nematoda Life Stage, in situ reporter) PMID:15378064
- flp-22 (SPSAKWMRF-amide 3): (Nematoda Life Stage, in situ reporter) PMID:15236235
- dop-3 (Dopamine receptor 3): (Nematoda Life Stage, in situ reporter) PMID:15378064
- rbm-39 (RRM domain-containing protein): (Nematoda Life Stage, in situ reporter) PMID:25673135
- ceh-30 (Homeobox protein ceh-30): (L4 larva Ce, in situ reporter) PMID:32814896
- ceh-38 (Homeobox protein ceh-38;One cut domain family member): (L4 larva Ce, in situ reporter) PMID:32814896
- nlg-1 (Carboxylesterase type B domain-containing protein;Neuroligin-1): (Nematoda Life Stage, in situ reporter) PMID:21611156; (Nematoda Life Stage, in situ reporter) PMID:20083577
- pezo-1 (Piezo-type mechanosensitive ion channel component 1): (Nematoda Life Stage, in situ reporter) PMID:35100363
- set-2 (Histone-lysine N-methyltransferase set-2): (Nematoda Life Stage, in situ reporter) PMID:25673135
- npr-2 (G-protein coupled receptors family 1 profile domain-containing protein): (Nematoda Life Stage, in situ reporter) PMID:25527285
- ceh-89 (Homeodomain-only protein): (L4 larva Ce, expression assay) PMID:32814896
- ser-2 (G-protein coupled receptors family 1 profile domain-containing protein;Tyramine receptor Ser-2): (Nematoda Life Stage, in situ reporter) PMID:14568548; (Nematoda Life Stage, in situ reporter) PMID:33378642
- dcr-1 (Death-promoting deoxyribonuclease): (Nematoda Life Stage, in situ reporter) PMID:25673135
- hpo-30 (Clc-like protein): (Nematoda Life Stage, in situ reporter) PMID:23889932; (Nematoda Life Stage, in situ reporter) PMID:26394140
- top-1 (DNA topoisomerase 1): (Nematoda Life Stage, in situ reporter) PMID:22452997
- mir-124 (ncRNA): (Nematoda Life Stage, in situ reporter) PMID:20176573
- paqr-1 (Adiponectin receptor protein 1;Progestin and adipoQ receptor-like protein 1): (Nematoda Life Stage, in situ reporter) PMID:20537990
- bicd-1 (Protein bicaudal D homolog): (Nematoda Life Stage, in situ reporter) PMID:30291162; (Nematoda Life Stage, in situ reporter) PMID:21205795
- mtr-4 (mRNA transport homolog 4): (Nematoda Life Stage, in situ reporter) PMID:25673135
- gab-1 (Gamma-aminobutyric acid receptor subunit beta): (Nematoda Life Stage, in situ reporter) PMID:27740909
- tyra-2 (Tyramine receptor tyra-2): (Nematoda Life Stage, in situ reporter) PMID:15953361
- srab-12 (Serpentine Receptor, class AB (class A-like)): (Nematoda Life Stage, in situ reporter) PMID:15618405
- ceh-18 (Homeobox protein ceh-18;POU domain protein): (L4 larva Ce, in situ reporter) PMID:32814896
- ceh-82 (Homeobox domain-containing protein): (L4 larva Ce, in situ reporter) PMID:32814896
- rsp-3 (putative splicing factor, arginine/serine-rich 3): (Nematoda Life Stage, in situ reporter) PMID:25673135
- asic-1 (Degenerin-like protein asic-1): (Nematoda Life Stage, in situ reporter) PMID:36200489
- nhr-111 (Nuclear hormone receptor family member nhr-111): (Nematoda Life Stage, in situ reporter) PMID:22690911
- unc-86 (Transcription factor unc-86): (Nematoda Life Stage, in situ reporter) PMID:33378642; (L4 larva Ce, expression assay) PMID:32814896; 1 more
- mec-6 (Mechanosensory abnormality protein 6): (Nematoda Life Stage, in situ reporter) PMID:12478294
- nlp-12 (Neuropeptide-Like Protein): (Nematoda Life Stage, RT-PCR) PMID:31735664
- cgh-1 (ATP-dependent RNA helicase cgh-1): (Nematoda Life Stage, in situ reporter) PMID:25673135
- dma-1 (LRRCT domain-containing protein): (Nematoda Life Stage, in situ reporter) PMID:30291162; (Nematoda Life Stage, in situ reporter) PMID:22138642; 2 more
- zfh-2 (Zinc Finger and Homeobox;Zinc finger homeobox protein 4;Zinc finger protein): (L4 larva Ce, expression assay) PMID:32814896
- ceh-48 (One cut domain family member): (L4 larva Ce, in situ reporter) PMID:32814896
- tiam-1 (DH domain-containing protein): (Nematoda Life Stage, in situ reporter) PMID:20537990; (Nematoda Life Stage, in situ reporter) PMID:22570618
- ceh-44 (Homeobox protein cut-like ceh-44): (L4 larva Ce, expression assay) PMID:32814896
- fkh-8 (Forkhead box protein pes-1): (newly molted young adult hermaphrodite Ce, in situ reporter) PMID:37449480
- sup-26 (RRM domain-containing protein): (Nematoda Life Stage, in situ reporter) PMID:25673135
- exc-7 (RRM domain-containing protein): (newly molted young adult hermaphrodite Ce, expression assay) PMID:32550450
- eat-4 (Major facilitator superfamily (MFS) profile domain-containing protein;putative vesicular glutamate transporter eat-4): (Nematoda Life Stage, in situ reporter) PMID:24243022; (Nematoda Life Stage, in situ reporter) PMID:9870947; 1 more
- osm-9 (Ion transport domain-containing protein): (Nematoda Life Stage, in situ reporter) PMID:9334401
- F49H12.4 (uncharacterized protein): (Nematoda Life Stage, in situ reporter) PMID:22483941; (Nematoda Life Stage, in situ reporter) PMID:18284693
- erm-1 (Moesin/ezrin/radixin homolog 1): (Nematoda Life Stage, in situ reporter) PMID:20537990
- des-2 (Acetylcholine receptor DES-2-like protein;Acetylcholine receptor subunit alpha-type des-2): (Nematoda Life Stage, in situ reporter) PMID:9860996
- ceh-88 (Homeobox domain-containing protein): (L4 larva Ce, in situ reporter) PMID:32814896
- glr-4 (GLutamate Receptor family (AMPA)): (Nematoda Life Stage, in situ reporter) PMID:33378642; (Nematoda Life Stage, in situ reporter) PMID:11222641
- hmbx-1 (Homeobox-containing protein 1): (L4 larva Ce, in situ reporter) PMID:32814896
- coq-8 (Atypical kinase coq-8, mitochondrial): (Nematoda Life Stage, in situ reporter) PMID:16412698
- lgc-37 (Ligand-Gated ion Channel): (Nematoda Life Stage, in situ reporter) PMID:27740909
- mec-3 (Mechanosensory protein 3): (Nematoda Life Stage, in situ reporter) PMID:33378642; (Nematoda Life Stage, in situ reporter) PMID:2576011; 1 more
- mec-10 (Degenerin mec-10): (Nematoda Life Stage, in situ reporter) PMID:7509039; (Nematoda Life Stage, in situ reporter) PMID:20512132
- degt-1 (Acid-sensing ion channel 1): (Nematoda Life Stage, in situ reporter) PMID:20512132
- ceh-58 (Homeobox domain-containing protein): (L4 larva Ce, expression assay) PMID:32814896
- lin-39 (Homeobox protein lin-39): (Nematoda Life Stage, in situ reporter) PMID:35226663; (L4 larva Ce, in situ reporter) PMID:32814896
- chdp-1 (Calponin homology domain-containing protein): (Nematoda Life Stage, expression assay) PMID:36126047
- frm-4 (FERM domain-containing protein): (Nematoda Life Stage, in situ reporter) PMID:20537990
- exoc-8 (Exocyst component Exo84 C-terminal domain-containing protein;PH domain-containing protein): (Nematoda Life Stage, in situ reporter) PMID:26394140
- lgc-53 (Neur_chan_memb domain-containing protein): (Nematoda Life Stage, in situ reporter) PMID:27984591
- unc-7 (Innexin;Innexin unc-7): (Nematoda Life Stage, in situ reporter) PMID:19621339
- cpb-3 (Cytoplasmic polyadenylation element-binding protein 3): (Nematoda Life Stage, in situ reporter) PMID:25673135
- egl-46 (Transcription factor egl-46): (Nematoda Life Stage, in situ reporter) PMID:25395666; (Nematoda Life Stage, in situ reporter) PMID:11274062; 1 more
- lin-41 (Protein lin-41): (Nematoda Life Stage, expression assay) PMID:35622497
- mec-19 (uncharacterized protein): (Nematoda Life Stage, in situ reporter) PMID:22087002
- del-1 (Amiloride-sensitive sodium channel subunit alpha;Degenerin del-1): (Nematoda Life Stage, in situ reporter) PMID:31735664
- deg-3 (Acetylcholine receptor subunit alpha-type deg-3): (Nematoda Life Stage, in situ reporter) PMID:7718248
- kcnl-1 (Calmodulin-binding domain-containing protein): (Nematoda Life Stage, expression assay) PMID:33536214
- atg-18 (Autophagy-related protein 18): (Nematoda Life Stage, in situ reporter) PMID:20537990
- kpc-1 (Furin-like protease kpc-1): (Nematoda Life Stage, in situ reporter) PMID:25232734
- mec-9 (Kunitz/Bovine pancreatic trypsin inhibitor domain protein): (Nematoda Life Stage, in situ reporter) PMID:8562083

Identifier: WBbt:0004090
Parent terms: is a posterior lateral left ganglion; is a PVD
